positive regulation of 3'-UTR-mediated mRNA stabilization
Drosophila melanogaster, Gene Ontology annotations

Any process that activates or increases the frequency, rate or extent of 3'-UTR-mediated mRNA stabilization.

Identifier: GO:1905870
Synonyms: positive regulation of 3'-untranslated region-mediated mRNA stabilization; up regulation of 3'-untranslated region-mediated mRNA stabilization; up regulation of 3'-UTR-mediated mRNA stabilization; up-regulation of 3'-untranslated region-mediated mRNA stabilization; up-regulation of 3'-UTR-mediated mRNA stabilization; upregulation of 3'-untranslated region-mediated mRNA stabilization
Parent terms: is a positive regulation of gene expression; is a regulation of 3'-UTR-mediated mRNA stabilization
Regulates: positively regulates 3'-UTR-mediated mRNA stabilization
Aspect: biological process
Evidence codes: IGI genetic interaction

Genes annotated directly (1):
- CG14618 (uncharacterized protein): involved in, IGI with Mettl3 PMID:38155219
